regulation of amyloid precursor protein catabolic process
Xenopus laevis, Gene Ontology annotations

Any process that modulates the frequency, rate or extent of amyloid precursor protein catabolic process.

Identifier: GO:1902991
Synonyms: regulation of amyloid precursor protein breakdown; regulation of amyloid precursor protein catabolism; regulation of amyloid precursor protein degradation; regulation of APP catabolic process; regulation of APP catabolism
Parent terms: is a regulation of protein metabolic process
Regulates: regulates amyloid precursor protein catabolic process
Child terms with annotated genes: regulation of amyloid-beta formation (5); negative regulation of amyloid precursor protein catabolic process (5)
Aspect: biological process
Evidence codes: ISA sequence alignment

Genes annotated directly (1):
- fkbp1a.L (FKBP prolyl isomerase 1A L homeolog): acts upstream of or within, ISA PMID:11341768

Further genes annotated to more specific terms (5):
pin1.L, pin1.S, rtn2.L, rtn3.L, rtn3.S
